Fanconi syndrome
Homo sapiens, Rat Genome Database disease ontology annotations

A renal tubular transport disease of the proximal renal tubes characterized by glucosuria, phosphaturia, generalized aminoaciduria and HCO3 wasting.

Identifier: DOID:1062
Synonyms: adult Fanconi anemia; adult Fanconi syndrome; congenital Fanconi syndrome; De Toni-Debre-Fanconi Syndrome; deToni Fanconi syndrome; Fanconi-de-Toni syndrome
Parent terms: is a syndrome; is a renal tubular transport disease
Child terms with annotated genes: Fanconi renotubular syndrome 1 (2); Fanconi renotubular syndrome 2 (1); Fanconi renotubular syndrome 3 (1); Fanconi renotubular syndrome 4 (2); Fanconi renotubular syndrome 5 (1); Rod-Cone Dystrophy, Sensorineural Deafness, and Fanconi-Type Renal Dysfunction (1)
Evidence codes: EXP inferred from experiment; IAGP association of genotype and phenotype; ISO sequence orthology; ISS sequence or structural similarity

Genes annotated directly (10):
- CTNS (cystinosin, lysosomal cystine transporter): ISO PMID:35695380
- EHHADH (enoyl-CoA hydratase and 3-hydroxyacyl CoA dehydrogenase): EXP from CTD
- GATM (glycine amidinotransferase): EXP from CTD; IAGP from ClinVar PMID:25741868
- GPX3 (glutathione peroxidase 3): EXP from CTD PMID:9851889
- HNF4A (hepatocyte nuclear factor 4 alpha): ISS from MouseDO
- LDHA (lactate dehydrogenase A): IAGP from ClinVar
- LRP2 (LDL receptor related protein 2): ISS from MouseDO
- SLC2A2 (solute carrier family 2 member 2): EXP from CTD PMID:11810292; IAGP from ClinVar PMID:25741868; IAGP from ClinVar PMID:28492532
- SLC34A1 (solute carrier family 34 member 1): EXP from CTD; IAGP PMID:20335586
- WHAMM (WASP homolog associated with actin, golgi membranes and microtubules): ISS from MouseDO

Further genes annotated to more specific terms (3):
NDUFAF6, RRM2B, SCNN1B
